Organism: Danio rerio
Source: FishEnrichr library GO Biological Process 2018
Set type: genes annotated to a Gene Ontology biological process

Genes (29):
olfm1a, map1ab, chodl, tardbp, spg11, cntn2, tmem106bb, dusp26, rbpms2a, mfn2, cdh23, pnpla6, isl2a, sdc2, slitrk6, slitrk3a, tardbpa, col6a2, map1aa, si:ch211-255p10, cnr1, cln3, slitrk3b, elp3, trip4,
uba1, ascc1, map1b, rbpms2b

Gene list: exosc3
